Phenotype: abnormally increased diameter of pronephric tubule
Species: Xenopus laevis
Database: Xenbase phenotype annotations
Description: Abnormal(ly) increased diameter of pronephric tubule (Temporary definition).
Identifier: XPO:0115675

Genes whose perturbation gives this phenotype (2):
- anxa4.S (annexin A4 S homeolog): morpholino injection PMID:11923205
- anxa4.L (annexin A4 L homeolog): morpholino injection PMID:11923205
